# Charcot-Marie-Tooth disease, axonal, autosomal recessive, type 2a2b;

Organism: Homo sapiens
Source: GenCC gene-disease validity submissions

Genes (1):
- MFN2 (mitofusin 2): strong (autosomal recessive, Labcorp Genetics (formerly Invitae)) PMID:16714318 PMID:21715711; definitive (autosomal recessive, G2P)

Identifier: MONDO:0014906
